GPR50-AS1 (Homo sapiens): relations recorded in curated interaction databases

GPR50-AS1 interacts with DDX39A (BioGRID) [PMID 32393512].